microRNA set: Lung adenocarcinoma
Species: Homo sapiens
Database: miEAA, MNDR precursor

microRNAs (36):
hsa-mir-451a, hsa-mir-485, hsa-mir-29b-1, hsa-mir-204, hsa-mir-145, hsa-mir-133a-1, hsa-mir-99a, hsa-mir-206, hsa-mir-31, hsa-mir-432, hsa-mir-155, hsa-mir-29c, hsa-mir-133b, hsa-mir-16-1, hsa-mir-200a, hsa-mir-381, hsa-mir-150, hsa-mir-30a, hsa-mir-141, hsa-mir-511, hsa-mir-203a, hsa-mir-96, hsa-mir-1290, hsa-mir-135b, hsa-mir-623,
hsa-mir-519d, hsa-mir-200b, hsa-let-7b, hsa-mir-429, hsa-mir-214, hsa-mir-1297, hsa-mir-133a-2, hsa-mir-33b, hsa-mir-200c, hsa-mir-425, hsa-mir-374a
